Organism: Rattus norvegicus
Source: Alliance of Genome Resources disease annotations
Evidence codes: IEA electronic annotation

Associated genes (1):
- Tmem231 (transmembrane protein 231): implicated via orthology, IEA based on TMEM231 (Hsa)

Disease: Joubert syndrome 20
A Joubert syndrome that has material basis in compound heterozygous mutation in the TMEM231 gene on chromosome 16q23.
Identifier: DOID:0110989
Synonyms: JBTS20
Parent terms: is a Joubert syndrome
